respiratory burst involved in defense response (GO:0002679)
Mus musculus, miEAA, GO Annotations indirect mature

microRNAs (1):
mmu-miR-448-3p
